BL9749 (SIK2)
Homo sapiens, Harmonizome dataset NURSA Protein Complexes

Set type: protein complex
Association: protein-protein complex associations by identification of protein in complex recovered using IP-MS
Measurement: protein complex by immuno-precipitation followed by mass spectrometry

Genes (33):
ACTB, ACTBL2, CA9, EEF1A1, EEF1G, HSP90AB1, HSPA1A, HSPA5, HSPA6, HSPA8, HSPB1, KIF5B, KLC2, LDHA, MYH9, NSUN4, PCBP1, PCBP2, PCMT1, PCMTD1, PRKAR2A, SIK2, STK17A, TRIM21, TUBA1C,
TUBB, TUBB2B, TUBB3, TUBB4B, TUBB6, VIM, WDR91, WRNIP1
